microRNA set: cellular response to mineralocorticoid stimulus (GO:0071389)
Species: Homo sapiens
Database: miEAA, GO Annotations indirect mature

microRNAs (8):
hsa-miR-151a-5p, hsa-miR-151b, hsa-miR-335-5p, hsa-miR-4256, hsa-miR-449b-3p, hsa-miR-4750-3p, hsa-miR-4786-3p, hsa-miR-505-5p
